microRNA set: response to hormone
Species: Homo sapiens
Database: miEAA, miRPathDB GO Biological process mature

microRNAs (97):
- hsa-miR-181a-5p
- hsa-miR-126-3p
- hsa-miR-574-3p
- hsa-miR-378h
- hsa-miR-200a-3p
- hsa-miR-451a
- hsa-miR-223-3p
- hsa-miR-125b-5p
- hsa-miR-34a-5p
- hsa-miR-146a-5p
- hsa-miR-19a-3p
- hsa-miR-22-3p
- hsa-miR-218-5p
- hsa-miR-133a-3p
- hsa-miR-23a-3p
- hsa-miR-221-3p
- hsa-miR-181b-5p
- hsa-miR-125a-5p
- hsa-miR-1471
- hsa-miR-144-3p
- hsa-miR-133b
- hsa-miR-196b-5p
- hsa-miR-29b-3p
- hsa-miR-9-3p
- hsa-miR-27a-3p
- hsa-miR-140-5p
- hsa-miR-141-3p
- hsa-miR-202-3p
- hsa-miR-378i
- hsa-miR-30a-5p
- hsa-let-7c-5p
- hsa-miR-1181
- hsa-miR-26a-5p
- hsa-miR-9-5p
- hsa-miR-135a-5p
- hsa-miR-6826-5p
- hsa-miR-138-5p
- hsa-miR-5003-5p
- hsa-miR-203a-3p
- hsa-miR-18a-5p
- hsa-miR-378b
- hsa-miR-3678-3p
- hsa-miR-152-3p
- hsa-miR-429
- hsa-miR-139-5p
- hsa-let-7f-2-3p
- hsa-miR-128-3p
- hsa-miR-204-5p
- hsa-miR-422a
- hsa-miR-4720-3p
- hsa-miR-143-3p
- hsa-miR-206
- hsa-miR-339-3p
- hsa-miR-369-5p
- hsa-miR-6074
- hsa-let-7a-5p
- hsa-miR-200b-3p
- hsa-miR-27a-5p
- hsa-miR-145-5p
- hsa-miR-31-3p
- hsa-miR-1-3p
- hsa-miR-34a-3p
- hsa-miR-33b-5p
- hsa-miR-101-3p
- hsa-miR-3148
- hsa-miR-21-5p
- hsa-miR-33a-5p
- hsa-miR-27b-3p
- hsa-miR-124-3p
- hsa-miR-378f
- hsa-miR-1185-2-3p
- hsa-let-7b-5p
- hsa-miR-1185-1-3p
- hsa-miR-144-5p
- hsa-miR-29a-3p
- hsa-miR-205-5p
- hsa-miR-448
- hsa-miR-96-5p
- hsa-miR-376c-3p
- hsa-miR-378d
- hsa-miR-182-5p
- hsa-miR-320c
- hsa-miR-30a-3p
- hsa-miR-153-3p
- hsa-miR-449a
- hsa-miR-494-3p
- hsa-miR-222-3p
- hsa-miR-155-5p
- hsa-miR-29c-3p
- hsa-miR-378c
- hsa-miR-92a-3p
- hsa-miR-200c-3p
- hsa-miR-199a-5p
- hsa-miR-148a-3p
- hsa-miR-6716-3p
- hsa-miR-34c-5p
- hsa-miR-378e
